Pathway: Signaling by GPCR
Species: Rattus norvegicus
Database: Reactome, Enrichment Map gene sets
Identifier: 10184237
Note: members projected from human orthologs

Genes (589):
Rock1, Oprm1, Cxcl9, Fpr2l3, Cxcl1, Crhr1, Chrm5, Calcr, Rgs19, Casr, Rgs2, Ccl20, Arhgef26, Oprk1, Ppp1ca, Prokr1, Arhgef6, Pde11a, Ptafr, Ccr8, Sctr, Brs3, Prkcg, Prlh, Cnr1,
Arhgef2, Sstr4, Rgs3, Taar6, Ppp2ca, Prex1, Dgkb, Htr2c, Ntsr1, Npy5r, Sstr5, Ccl11, Crh, Arhgef5, Ppp2r5d, Ccr5, Iapp, Uts2r, Arrb2, Tac3, Ece1, Ppp2r1a, Gcg, Gpr37, Opn5,
Gng8, Grp, Ccl5, Mcf2, Arhgef1, Fpr1, F2rl3, Cxcl6, Pik3r1, Lhcgr, Bdkrb2, Cck, Adcy3, Hebp1, Calca, Tacr3, Lpar4, Gpha2, Qrfprl, Rgs14, Adora3, Akt1, Sucnr1, Gnrh1, Arhgef10,
Mc1r, Mc5r, Galr3, Hcar2, Adgre1, Cxcl11, Cxcr6, Rgs1, Gpr183, Daglb, C5, Tas2r138, Trhr, Dagla, P2ry2, Gpr143, Drd4, Htr1a, Gnrhr, Adcy1, Agt, Rps6ka1, Tas2r119, Gnas, Gng5,
Cxcl3, C5ar1, Edn2, Pik3ca, Adcy9, Npy4r, Ffar3, Arhgef16, Prkaca, Avpr2, Gng4, Nmur2, Kiss1r, Cxcl13, Ccl3, Gnaz, Ptgfr, Cxcr3, Gpr65, Dgka, Abhd6, Insl3, Gnb2, Obscn, Adra2b,
Rho, Taar3, Sstr1, C5ar2, Rgs4, Pomc, Prok1, Adra1b, Pnoc, Ffar4, Taar9, Tas2r120, Net1, Galr2, Rgs8, Rps6ka3, Anxa1, Pde1c, Rgs17, Ngef, Rgs18, Cd55, Pik3r3, Prokr2, Plppr4,
Plcb4, Gpsm3, Htr1d, Pde3b, Grm8, Tacr1, Cxcr5, Ccl25, Itpr1, Gnat1, Ccr4, P2ry4, Crhbp, Prkacb, Itgb1, Dgkq, Prkce, Abhd12, Htr4, Gna14, Ptger3, Tas2r137, Lpar2, Ccl27, Gpr35,
Cckar, Crhr2, Pde4c, Tas2r144, Gast, Gnat2, Chrm2, S1pr1, Rps6ka2, Adcy2, Rhoa, Gnb4, Taar1, Vip, Bdkrb1, Kng1, Adcy7, Gip, Ramp3, Pcp2, Npw, Nmu, Tas2r108, Cckbr, App,
Nln, Plekhg2, Opn1mw, Kel, Calcrl, Dgkg, Pthlh, Cga, Gnaq, Ccl1, Htr6, Ccl17, P2ry12, Adm2, Cxcr4, Ucn, Arhgef19, Rgs21, Cx3cr1, Sstr2, Gnai1, Oprd1, Pik3r2, S1pr4, Lpar6,
Tac1, Npffr2, Dgkh, Arhgef12, Grm2, Nps, Htr2b, Arhgef38, P2ry6, Nts, Rgs7, Oxt, Avpr1a, Drd2, Ccr7, Cxcl12, Rgs20, Gnai2, Hcrtr1, Itsn1, Akt3, Opn1sw, Arhgef7, Sos2, Ffar2,
F2rl2, Camkk1, Opn3, Adcy5, Mcf2l, Hrh3, Vav1, Itpr3, Plxnb1, Ptger1, Ltb4r2, Drd3, Arhgef11, Taar8c, Trpc7, Nmb, Gprc6a, Pmch, Tas2r139, Tas1r1, Oxgr1, Calm3, Dgkk, Itpr2, Cysltr1,
Grm3, Ghrl, Fgd3, Tas2r126, Prkcq, Gng10-ps1, Egfr, Ghsr, Ghrh, Adm, Mchr1, Cxcl16, Gipr, Uts2b, Camk4, Pde1a, Sos1, Adra1a, Tshr, Ramp1, Ccl9, Prkar1a, Ccr3, Htr1b, Pla2g4a,
Gng12, Gpsm2, Glp1r, Camkk2, Plppr5, Ccr6, Hcar1, Oxtr, Kras, Gabbr2, Tas2r13, Tas2r106, Xcl1, Xk, Pde7b, Taar5, Adora2a, Ppbp, Lpar1, Apln, Rgs13, Gpr55, Hrh2, Fshb, Ramp2,
Gal, Ackr3, Mgll, Arrb1, Arhgef9, Ppp1r1b, Pde4d, Gper1, Itga5, Mapk1, C3ar1, Plppr1, Opn4, Ece2, Adra1d, Cxcr2, Grb2, Grpr, Htr5a, Mtnr1b, Mmp3, Vav2, Cx3cl1, Fshr, Grm4,
Prok2, Pde1b, Tas2r136, Pik3cg, Rxfp3, Hrh4, Hbegf, Pde10a, Akap13, Plcb2, Tas2r131, Fgd2, Prkar2b, Npy1r, Rln1, F2r, Fpr2, Ucn2, Pdyn, Ptgdr2, Rock2, Agtr2, P2ry1, Trpc3, Tiam1,
Gnat3, Pth1r, Gngt1, Chrm3, Avp, Pth2, Plcb3, Kiss1, S1pr5, Trio, Adra2c, Adcy8, Pik3r6, Adra2a, Cysltr2, Gpr37l1, Ccrl2, Grm7, Adora2b, Gpr132, Fgd1, Rxfp1, Prkar1b, Lpar5, Calcb,
Rgs12, Ghrhr, Nmur1, Arhgef39, Ptgdr, Vipr2, Gcgr, Gna13, Rhob, Ccr10, Cxcr1, Gabbr1, Rgr, Grm5, Gpbar1, Adcy6, Hcrtr2, Aplnr, Gpr68, Ptgir, Npff, Gphb5, Rgs16, Cnr2, Fgd4,
Gpr39, Npy, Tas2r140, Nmbr, Ptger2, P2ry10, Ffar1, Gnb3, Xcr1, Psap, Prkch, C3, Pde4a, Penk, Ccr1l1, Grm1, P2ry14, Cxcl2, Drd5, Pik3r5, Ppp2cb, Trh, Gng7, Shc1, S1pr3,
Grk5, Oprl1, Ednrb, Mapk3, Chrm1, Ackr4, Rgs5, Tas1r3, Dgkz, Tacr2, Grm6, Gnb5, Pde4b, Qrfp, Agtr1, Edn3, Tas1r2, Ptger4, Dgki, Rrh, Galr1, F2rl1, Arhgef17, Src, Rasgrf2,
Nras, Htr7, Htr1f, Vav3, Ccl4, Cxcl10, Rxfp2, Cdc42, Pdpk1, Sstr3, Ucn3, Pth2r, Arhgef37, Mapk7, Sst, Grk2, Htr2a, Grk3, Rln3, Npsr1, Btk, Adrb1, Ackr2, Arhgef25, Hrh1,
Abr, Gpr18, Mc3r, Nms, Kalrn, Ect2, Gnal, Tas2r7, Ntsr2, Akt2, Ccl21, Pyy, Plppr3, Prkcd, Lhb, S1pr2, Plppr2, Npb, Mc4r, Lpar3, Taar2, Adrb3, Arhgef10l, Chrm4, Adora1,
Ptgdrl, Gpr17, Arhgef33, Pde8a, Cmklr1, Pde3a, Dgke, Taar8a, Ccl12, Gna15, Adrb2, Prlhr, Gng3, Tas2r135, Hcrt, Ltb4r, Ppy, Ednra, Glp2r, Tbxa2r, Pde8b, Rgs9, Gnb1, P2ry13, Ccr9,
Prkca, Sct, Adcy4, Pf4, Gna12, Ccl6, Ppp2r1b, Grk6, Gna11, Adgre5, Adcyap1, Vipr1, Pak1, Uts2, Tiam2, Pth, Pde7a, Mc2r, F2, Tshb, Gng11, Hras, Npbwr1, Rgsl1, Prkar2a,
Ccl19, Gpr4, Arhgef15, Gpsm1, Plcb1, Tas2r118, Pde2a, Plekhg5, Arhgef3, Cdk5, Dgkd, Npffr1, Edn1, Gnai3
